Organism: Mus musculus
Source: Enrichr library ChEA 2022
Set type: target genes near binding peaks of a transcription factor in ChIP experiments
Resource: https://maayanlab.cloud/chea3/

Genes (1528):
Abca12, Abca4, Abcb11, Abcd3, Abhd12, Abi1, Abi2, Abl2, Abo, Abtb2, Acad9, Acadl, Acbd3, Acbd6, Acmsd, Acot11, Acoxl, Acp6, Actr1b, Actr3, Acvr1, Acvr1c, Acvr2a, Ada, Adam23,
Adamts4, Adar, Adcy10, Adipor1, Adnp, Adora1, Adra1d, Aff3, Afg2a, Agap1, Agfg1, Agps, Ahctf1, Ahdc1, Aim2, Ak5, Aknad1, Akt3, Aldh9a1, Alg14, Als2, Alx4, Ambp, Anapc1, Angel2,
Angpt4, Angptl1, Angptl2, Ankar, Ankmy1, Ankrd16, Ankrd23, Ankrd44, Ankrd45, Ankrd50, Ano3, Ano7, Aox1, Ap1s3, Apbb1ip, Apcs, Apip, Aplnr, Apoa2, Apobec4, Aptx, Aqr, Arfgap2, Arfgef1, Arfgef2,
Arhgap11a, Arhgap15, Arhgap21, Arhgap29, Arhgap30, Arhgef11, Arhgef16, Arhgef4, Arid5a, Arl4c, Arl5a, Arl5b, Arl6ip6, Arl8a, Armc1, Armc3, Armc9, Arpc2, Arpc5, Asb1, Asb18, Ash1l, Asnsd1, Aspm, Ass1,
Astn1, Asxl1, Atf2, Atf3, Atf6, Atg16l1, Atic, Atp11b, Atp1a1, Atp1a2, Atp1a4, Atp1b1, Atp2b4, Atp6v0a2, Atp6v1g3, Atp6v1h, Atp8a1, Atp8b4, Atp9a, Atrn, Aven, Avpr1b, B3galt1, B3galt2, B3gat2,
B3gnt7, B4galt3, B4galt5, Bach2, Bag2, Banf2, Bard1, Barhl1, Batf3, Baz2b, Bbox1, Bcas1, Bcl2, Bcl2l11, Bdnf, Bend6, Bfsp1, Bhlhe22, Bhlhe23, Blcap, Blvra, Blzf1, Bmf, Bmp2, Bmp7,
Bmpr1b, Bmpr2, Bok, Boll, Bpnt1, Btbd10, Btbd3, Btg2, Bub1b, Bzw1, C1ql2, C1ql3, C8a, Cab39, Cacna1b, Cacna1e, Cacna1s, Cacnb2, Cacnb4, Cacybp, Cadm3, Camk1d, Camk1g, Camk2d, Camsap1,
Capn2, Capn3, Capn8, Caprin1, Cpb1, Carf, Casp8, Casq1, Casq2, Cat, Cbfa2t2, Cbln4, Ccdc121, Ccdc141, Ccdc148, Ccdc150, Ccdc18, Ccdc3, Ccdc32, Ccdc34, Ccdc73, Ccdc93, Ccl20, Ccnl1, Ccnt2,
Ccnyl1, Cd244a, Cd247, Cd28, Cd34, Cd44, Cd46, Cd48, Cd55, Cd82, Cd84, Cd9, Cd93, Cdan1, Cdc123, Cdc42bpa, Cdc73, Cdca7, Cdh19, Cdh20, Cdh22, Cdh26, Cdh4, Cdh7, Cdk15,
Cdk18, Cdnf, Cds2, Celf2, Cenpf, Cenpl, Cep152, Cep170, Cep250, Cep350, Cerkl, Cfc1, Cfh, Cfhr1, Cflar, Chac1, Chchd5, Chd1l, Chd6, Chgb, Chi3l1, Chit1, Chml, Chmp4b, Chrm4,
Chrna4, Chst1, Chst10, Ckap2l, Clasp1, Clic4, Clrn1, Cnga3, Cnih3, Cnih4, Cnnm4, Cnst, Cntn2, Cobll1, Col19a1, Col3a1, Col4a3, Col4a4, Col5a1, Col5a2, Col9a1, Commd3, Commd7, Commd9, Copa,
Cops2, Cops5, Cops7b, Cops8, Coq2, Cox4i2, Cox5b, Cpa6, Cpne3, Cps1, Cpxm1, Cr1l, Crb1, Crb2, Creb1, Creb3l1, Creg1, Creg2, Crispld1, Crygc, Cse1l, Csnk2a1, Cspp1, Csrnp3, Csrp1,
Cst7, Cstf3, Ctcfl, Ctdspl2, Cth, Ctla4, Ctnnbl1, Ctnnd1, Ctse, Cttnbp2nl, Cubn, Cul3, Cwc22, Cxcr1, Cxcr2, Cxcr4, Cxxc4, Cyb5r1, Cyp20a1, Cyp24a1, Cyp27a1, Cyp7b1, Dab1, Dab2ip, Dapl1,
Dars2, Dbi, Dcaf6, Dcaf8, Dclk1, Ddah1, Ddr2, Ddx18, Ddx20, Ddx59, Dedd, Cr2, Degs1, Dennd1a, Dennd1b, Depdc7, Dgkd, Dhrs9, Dhx35, Dhx36, Dhx9, Dis3l2, Dkk2, Dlgap4, Dlx2,
Crp, Dmrtb1, Dnajc1, Dnajc24, Dner, Dnm3, Dnmt3b, Dnpep, Dock10, Dok5, Dpp10, Dpp4, Dpt, Dpyd, Dram2, Drc8, Dsel, Dst, Dstn, Dstyk, Dtd1, Dtl, Dtwd1, Duox2, Dusp10,
Dusp12, Dusp2, Dusp23, Dut, Dync1i2, Dynlrb1, Dyrk3, Dytn, Ebf4, Ecel1, Echdc3, Edem3, Edn2, Edn3, Efhc1, Efhd1, Egf, Egfl7, Ehd4, Ehf, Eif2ak4, Eif2d, Eif2s2, Eif3j1, Eif3m,
Eif4g3, Eif5b, Elavl4, Elf3, Elf5, Elk4, Elp4, Emcn, Emilin3, En1, Enah, Enkur, Enpep, Epha4, Ephx1, Erbb4, Ercc5, Esf1, Esrrg, Etnk2, Exd1, Exo1, Extl2, Eya1, Eya2,
F11r, F13b, F3, F5, Fabp2, Fam107b, Fam110a, Fam117b, Fam124b, Fam135a, Fam163a, Fam171a1, Fam171b, Fam174a, Fam178b, Fam20b, Fam72a, Fam78a, Fam78b, Fam98b, Farp2, Farsb, Fastkd2, Fat4, Fbn1,
Fbxo2, Fbxo28, Fbxo3, Fbxo36, Fbxw7, Fcamr, Fcer1a, Fcer1g, Fcgr2b, Fcrl6, Fcrla, Fcrlb, Fermt1, Fgf7, Fhl2, Fibin, Fjx1, Fkbp1a, Flrt3, Fmn1, Fmn2, Fmnl2, Fmo1, Fmo2, Fmo3,
Fmo4, Fmod, Fn1, Fnbp1, Fndc3b, Fnip2, Foxa2, Foxd3, Foxo1, Frem2, Frmd4a, Frmd5, Frrs1, Fsd1l, Fshb, Fsip1, Fubp3, Fzd5, Fzd7, G0s2, Gad2, Gal3st2, Galk2, Galnt13, Galnt3,
Galnt5, Gapvd1, Garnl3, Gatm, Gbx2, Gclm, Gdap1, Rgs16, Gfra4, Ggta1, Gigyf2, Gin1, Gja5, Gja8, Glb1l, Gli2, Glrb, Glrx2, Gls, Glul, Golga1, Golt1a, Gorab, Gpa33, Gpatch2,
Gpbar1, Gpc1, Gpcpd1, Gpd2, Gpr149, Gpr155, Gpr161, Gpr171, Gpr176, Gpr21, Gpr25, Gpr26, Gpr37l1, Gpr39, Gpr45, Gpr52, Gpr55, Gpr88, Gpsm2, Grb14, Grem1, Grem2, Grik3, Gsta3, Gtf3c3,
Gtf3c4, Gtsf1l, Gulp1, Gzf1, Hao1, Ppox, Hdac4, Hdlbp, Hdc, Hecw2, Hey1, Hhat, Hibch, Hipk3, Hlx, Hmcn1, Hmgb4, Hnrnpa3, Hnrnpd, Hnrnpu, Hp1bp3, Hs6st1, Hsd11b1, Hsd17b12, Hsd17b7,
Hsfy2, Hspe1, Htr2b, Ica1l, Icos, Id1, Idh1, Ier5, Ier5l, Ifi211, Igfbp2, Igfbp5, Igsf10, Igsf3, Igsf9, Ihh, Ikbke, Ikzf2, Il10, Il15ra, Il17a, Il17f, Il18r1, Il18rap, Il19,
Il1b, Il1r1, Il1r2, Il1rl1, Il1rl2, Il2, Il20, Il24, Il2ra, Ildr2, Immp1l, Imp4, Inhbb, Ino80, Ino80d, Inpp1, Inpp4a, Inpp5d, Insig2, Rif1, Insm1, Ints12, Ints7, Ipo9, Irf6,
Irs1, Ism1, Itch, Itga6, Itga8, Itgav, Itgb6, Itih5, Itln1, Itm2c, Itpka, Itpkb, Itpripl1, Ivns1abp, Jag1, Jak1, Jph1, Jph2, Kcna4, Kcnb1, Kcnb2, Kcnc4, Kcnd3, Kcne4, Kcng1,
Kcnh1, Kcnh7, Kcnip3, Kcnj10, Kcnj13, Kcnj3, Kcnj9, Kcnk2, Kcnq2, Kcnq5, Kcnt1, Kcnt2, Kctd18, Kctd3, Kdm4c, Kdm5b, Kdsr, Khdrbs2, Kif14, Kif16b, Kif18a, Kif1a, Kif1b, Kif21b, Kif26b,
Kif5c, Kifap3, Kiss1, Klf4, Klf7, Klhdc8a, Klhdc9, Klhl12, Klhl20, Kmo, Kynu, L1td1, Lactb2, Lad1, Lamb3, Lamc1, Lamc2, Lancl1, Larp1b, Lax1, Lbr, Lct, Ldlrad3, Lef1, Lefty1,
Lefty2, Lekr1, Lemd1, Lgr4, Lgr6, Lgsn, Lhx2, Lhx4, Lhx9, Lin7c, Lin9, Lman2l, Lmbrd1, Lmo2, Lmo4, Lmod1, Lmx1a, Lmx1b, Lonrf2, Lpar3, Lpgat1, Lrba, Lrguk, Lrig2, Lrp1b,
Lrp2, Lrrc40, Lrrc4c, Lrrc52, Lrrc57, Lrrfip1, Lrrn2, Lrsam1, Ly75, Ly9, Ly96, Lyg1, Lyg2, Lypd1, Lypd6, Lypd6b, Lypla1, Lyplal1, Mab21l2, Macrod2, Mael, Mafb, Mageb3, Magi3, Mal,
Mall, Maml3, Man1a2, Manba, Manbal, Map1lc3a, Map4k4, Mapk10, Mapkap1, Mapkapk2, Mapkbp1, Mapre1, Marco, Mark1, Mars2, Mastl, Mbd5, Lpcat4, Mc3r, Mcm3, Mcm6, Mdh1b, Mdm4, Mecom, Med27,
Megf6, Meis2, Melk, Mertk, Mettl13, Mettl8, Mff, Mfsd1, Mfsd6, Mga, Mgat4a, Mgat5, Mgst3, Mitd1, Mixl1, Mkks, Mlf1, Mllt10, Mlph, Mmadhc, Mogat1, Mpp4, Mpped2, Mpz, Mpzl1,
Mr1, Mreg, Mrpl15, Mrpl44, Mrps14, Mrps26, Mrps5, Mrps9, Msc, Msrb2, Mstn, Mtch2, Mtfr1, Muc15, Mug2, Mybl1, Mybph, Myl1, Mylk2, Myo1b, Myo3a, Myo3b, Myoc, Myog, Myoz2,
Naa20, Nab1, Nacc2, Nat10, Nav1, Nbeal1, Nceh1, Ncf2, Nck2, Nckap1, Nckap5, Ncoa2, Ncoa3, Ncoa6, Ncor2, Ncs1, Ncstn, Ndst3, Ndst4, Ndufa10, Ndufb3, Ndufs1, Ndufs2, Neb, Nebl,
Negr1, Nek2, Nek6, Nek7, Nenf, Neu4, Neurod1, Nfasc, Nfatc2, Ngef, Ngf, Nhej1, Nhlh1, Nif3l1, Ninl, Nit1, Nkain3, Nkx2-2, Nkx2-4, Nme7, Nmnat2, Nms, Nmt2, Nmur1, Nnat,
Nop56, Nop58, Nos1ap, Nostrin, Notch2, Npas2, Npbwr1, Npepl1, Nphs2, Npl, Nppc, Nr1i3, Nr4a2, Nr5a2, Nrarp, Nrp2, Nsun6, Ntng2, Nuak2, Nucks1, Nuf2, Nup160, Nup188, Nup214, Nup35,
Nvl, Nxph2, Nxt1, Ogfrl1, Ola1, Olfm1, Olfm3, Olfml2b, Opn3, Oprk1, Optc, Osgin2, Otor, Otos, Pacrgl, Pak6, Palmd, Pam, Pamr1, Pag1, Pappa2, Paqr8, Pard3b, Pard6b, Parp1,
Pask, Pax1, Pax3, Pax6, Pax8, Pbx1, Pbx3, Pcdh18, Pcmtd1, Pcp4l1, Pcsk2, Pdc, Pdcd1, Pdcl3, Pde11a, Pde1a, Pde4b, Pde4dip, Pde6d, Pdhx, Pdk1, Pdlim5, Pdss1, Pdyn, Pecr,
Pex19, Pex5l, Pfdn2, Pfkfb2, Pfkfb3, Pgap1, Pgrmc2, Phc3, Phf20, Phf21a, Phf3, Phlda3, Phlpp1, Pi15, Pid1, Pigc, Pigm, Pign, Pigr, Pik3c2b, Pikfyve, Pitx2, Pkhd1, Pkia, Pkig,
Pkp1, Pkp4, Pla2g4a, Pla2g4b, Pla2g4e, Pla2r1, Plcb1, Plcb4, Plcd4, Plcg1, Plcl1, Pld5, Plekha3, Plekha6, Plekhb2, Plekhm3, Plxdc2, Plxna2, Pm20d1, Pms1, Pogk, Polr3k, Pou2f1, Pou3f2, Ppa2,
Ppfia4, Ppip5k2, Ppm1l, Ppp1r12b, Ppp1r15b, Ppp1r16b, Ppp1r1c, Ppp2r5a, Ppp3ca, Ppp6c, Ppt1, Prdm11, Prdm14, Prdm2, Prdx6, Prelp, Prex1, Prex2, Prg4, Prim2, Prkaa2, Prkcq, Prkg2, Prkra, Prokr2,
Prox1, Prpf18, Prr5l, Prrx1, Psen2, Psmb7, Psmd14, Psmf1, Ptbp2, Pter, Ptgfr, Ptgfrn, Ptgis, Ptgs1, Ptgs2, Pth2r, Ptma, Ptp4a1, Ptpn1, Ptpn14, Ptpn18, Ptpn4, Ptpn7, Ptpra, Ptprc,
Ptprj, Ptprn, Ptprt, Tns1, Pycr2, Pygb, Qrfpr, Qser1, Qsox1, Qtman, R3hdm1, Rab17, Rab23, Rab3gap1, Rab3gap2, Rabgap1l, Rabif, Rag2, Ralb, Ralgapa2, Ralgps1, Ralgps2, Raly, Rap2b, Rapgef1,
Rapgef4, Raph1, Rapsn, Rasal2, Rasgrp1, Rassf2, Rassf5, Rb1cc1, Rbbp5, Rbl1, Rbm17, Rbm38, Rbm43, Rbm44, Rbm46, Rbms1, Rc3h1, Rcn1, Rcor3, Rcsd1, Rd3, Rdh10, Rev1, Rfx8, Rgl1,
Rgs1, Rgs13, Rgs18, Rgs2, Rgs20, Rgs4, Rgs5, Rgs7, Rgs8, Rhbdd1, Rims1, Rin2, Rlf, Rnasel, Rnd3, Rnf149, Rnf152, Rnf2, Rnf220, Rnf24, Rnpep, Rp1, Rpe, Rph3a, Rpl31,
Rpl34, Rpl37a, Rpl7, Rprd1b, Rprm, Rps20, Rps27, Rps6ka1, Rps6kc1, Rrp15, Rrs1, Rspo4, Rsu1, Rtf1, Rufy4, Runx1t1, Rwdd3, Rxra, Rxrg, Ryr3, S1pr1, Sack1c, Sall4, Samhd1, Sardh,
Satb2, Scand1, Sccpdh, Scg2, Scg5, Scly, Scmh1, Scn3a, Scn7a, Scn9a, Scrt2, Sctr, Scyl3, Sdccag8, Sec16a, Sec16b, Sec31a, Secisbp2l, Sele, Sell, Selp, Sema4c, Sema6d, Serpinb10, Serpinb11,
Serpinb12, Serpinb13, Serpinb2, Serpinb5, Serpinb7, Serpinb8, Serpinc1, Serpine2, Serpini1, Sertad4, Sestd1, Setx, Sf3b1, Sfmbt2, Sft2d2, Sp5, Sgk3, Sgpp2, Sh3bp4, Sh3glb2, Shisa4, Shox2, Sirpa, Skil, Sla2,
Slamf1, Slamf6, Slamf7, Slamf8, Slamf9, Slc12a1, Slc12a6, Slc16a14, Rfc1, Slc19a2, Slc19a3, Slc1a2, Slc20a1, Slc22a15, Slc23a2, Slc23a3, Slc24a2, Slc24a3, Slc24a5, Slc25a12, Slc25a25, Slc26a9, Slc27a2, Slc2a10, Slc30a1,
Slc30a10, Slc35b4, Slc35c1, Slc35f5, Slc38a11, Slc39a10, Slc39a12, Slc39a8, Slc40a1, Slc41a1, Slc44a3, Slc44a5, Slc45a1, Slc45a3, Slc4a10, Slc4a11, Slc4a3, Slc5a12, Slc67a2, Slc7a11, Slc9a2, Slc9a4, Slco4c1, Slco5a1, Slfnl1,
Smap1, Smarcal1, Smg7, Smox, Smyd2, Smyd3, Snai1, Snap23, Snap25, Sned1, Snrpb, Snrpb2, Snrpe, Sntg1, Soat1, Sox13, Sox17, Sp100, Sp140, Sp3, Spag16, Spata17, Spata3, Spats2l, Speg,
Spg11, Sphkap, Spopl, Spp2, Spred1, Sptlc3, Src, Srgap2, Srp14, Srp9, Ssr3, Sstr4, Ssx2ip, St18, St6galnac5, St8sia4, St8sia6, Stam2, Stat1, Stat4, Stau2, Steap3, Stk17b, Stk25, Stk35,
Stk36, Stk39, Stk4, Stradb, Strbp, Stx16, Stx6, Stxbp1, Sulf1, Sulf2, Sumo1, Sun5, Susd4, Svep1, Sycp2, Syde2, Syt13, Syt14, Syt2, Syt6, Tada1, Taf3, Tagln2, Tanc1, Tank,
Tas1r2, Tasp1, Tbc1d20, Tbc1d8, Tbr1, Tbx19, Tbxas1, Tcea1, Tcf15, Tcfl5, Tcp11l1, Tdrd5, Tdrd7, Teddm1a, Terf1, Tet2, Tgfb2, Tgfbrap1, Tgm2, Tgm3, Tgm6, Thap4, Thbs1, Thsd7b, Timm17a,
Tiparp, Tiprl, Tlk1, Tlr2, Tm4sf1, Tm4sf20, Tm4sf4, Tmbim1, Tmcc2, Tmco1, Tmeff2, Tmem131, Tmem14a, Tmem154, Tmem163, Tmem177, Tmem182, Tmem183a, Tmem185b, Tmem201, Tmem37, Tmem63a, Tmem70, Tmem81, Tmem87a,
Tmem87b, Tmem9, Tmx4, Tnfrsf11a, Tnfsf15, Tnfsf18, Tnfsf4, Tnik, Tnn, Tnni1, Tnni3k, Tnnt2, Tnp1, Tnr, Top1, Tor1aip2, Tor3a, Tox2, Tpp2, Tpr, Traf3ip3, Traf5, Traf6, Trak2, Tram1,
Tram1l1, Tram2, Trdmt1, Trim32, Trim33, Trim44, Trim55, Trip12, Trpa1, Trpc3, Trpc4, Trpm7, Trpm8, Tsen15, Tsga10, Tshz2, Tsn, Tspan18, Tspan5, Tstd1, Ttbk2, Ttc21b, Ttc28, Ttl, Ttll11,
Ttll4, Ttll7, Ttn, Tubgcp4, Twist2, Txndc9, Tyro3, Uap1, Ubap1, Ube2e3, Ube2f, Ube2t, Ube2u, Ube2v1, Ube2w, Ubr1, Ubr3, Ubxn10, Ubxn4, Uchl5, Uck2, Ufc1, Uggt1, Ugt1a1, Uhmk1,
Unc50, Unc80, Upf2, Upp2, Usf1, Ush2a, Usp13, Usp20, Usp37, Usp40, Usp50, Usp6nl, Usp8, Uxs1, Vamp4, Vangl1, Vangl2, Vapb, Vash2, Vav2, Vav3, Vcam1, Vcpip1, Vil1, Vim,
Vma22, Vps39, Vps4b, Vsig8, Vstm2l, Vwc2l, Wasf3, Wdfy1, Wdr26, Wdr3, Wdr38, Wdr5, Wdr64, Wdr75, Wdr76, Wdsub1, Wnt10a, Wscd2, Wt1, Wwtr1, Xcl1, Xirp2, Xkr4, Xkr8, Xkr9,
Xpr1, Xrcc5, Xrn2, Yme1l1, Yod1, Ywhab, Zan, Zap70, Zbed6, Zbtb10, Zbtb34, Zbtb37, Zbtb41, Zbtb43, Zbtb46, Zc3h11a, Zc3h6, Zcchc2, Zdbf2, Zfhx4, Zfp64, Zfyve9, Zhx3, Zmynd8, Zranb2,
Zranb3, Zswim5, Zzz3

Set: E2F1 18555785 Chip-Seq ESCs Mouse
Study: PMID:18555785
